Organism: Homo sapiens
Source: Enrichr library Rare Diseases AutoRIF ARCHS4 Predictions
Set type: genes associated with a disease
Resource: https://amp.pharm.mssm.edu/geneshot/

Genes (200):
ABTB1, ACSL1, ADA2, ADAM8, ADCY7, ADGRE2, ADGRE5, AKNA, ALOX5, AOAH, AP5B1, APBB1IP, APOBR, AQP9, ARAP1, ARHGAP25, ARHGAP27, ARHGAP30, ARHGAP4, ARHGAP45, ARHGAP9, ARRB2, BCL3, C5AR1, CASP4,
CCR1, CCR5, CD300LB, CD4, CD53, CD68, CDC42SE1, CFP, CHST15, CLEC7A, CORO1A, CSF2RB, CSK, CTDSP1, CTSS, CTSZ, CYBA, CYBB, CYTH1, CYTH4, DOCK2, DOCK8, DOK3, DPEP2, EFHD2,
EHBP1L1, EHD1, ELF4, ELL, EMILIN2, EVI2B, FCER1G, FCGR2C, FCGRT, FERMT3, FGL2, FGR, FMNL1, FPR1, FPR2, GBP2, GMIP, GNAI2, GPSM3, GRK2, GRN, HCK, HCLS1, HK3, HLA-A,
HLA-B, HLA-C, HLA-DRB1, HLA-E, IFI30, IFNGR2, IL10RA, IL17RA, IL4R, IL6R, IRF1, IRF5, IRF9, ITGAM, ITGAX, KLF13, LAPTM5, LCP1, LCP2, LGALS9, LILRA6, LILRB1, LILRB2, LILRB3, LITAF,
LRRC25, LSP1, LYN, MAN2B1, MGAT1, MOB3A, MPEG1, MX2, MYD88, MYO1F, MYO1G, MYO9B, NADK, NBEAL2, NCF1, NCF1B, NCF1C, NCF2, NCF4, NCKAP1L, NFAM1, NFKB2, NINJ1, NLRC5, NOD2,
NPL, OGFR, OSCAR, P2RY13, PARP10, PARVG, PIK3AP1, PIK3CD, PIK3R5, PILRA, PLBD1, PLCB2, PLEKHO1, PLEKHO2, PPM1M, PPP1R18, PRKCD, PTAFR, PTPN6, RAPGEF1, RASSF5, RELB, RHOG, RIN3, RNF149,
RNF19B, RPS6KA1, SAMHD1, SBNO2, SECTM1, SELPLG, SH3BP1, SHKBP1, SIGLEC5, SIGLEC9, SIPA1, SIRPA, SIRPB1, SLC15A3, SLC43A2, SMAP2, SPI1, SQOR, STAT6, STK40, STX11, STXBP2, SUN2, TAP1, TBXAS1,
TCIRG1, TEP1, TFEB, TGFB1, THEMIS2, TLR2, TLR4, TLR8, TMEM127, TNFAIP2, TNFRSF14, TNFRSF1B, TNIP1, TOM1, TRIM25, TYK2, TYMP, TYROBP, UNC93B1, VASP, VAV1, VSIR, WAS, WIPF1, ZDHHC18

Gene list: Takayasu arteritis
